# mRNA splicing, via spliceosome (GO:0000398)

Organism: Drosophila melanogaster
Source: FlyEnrichr library GO Biological Process 2018
Set type: genes annotated to a Gene Ontology biological process

Genes (140):
- abs (abstrakt)
- Acn (Acinus)
- Ars2 (Arsenic resistance protein 2)
- aub (aubergine)
- B52 (B52)
- barc (barricade)
- Bin1 (Bicoid interacting protein 1)
- Brr2 (Brr2 U5 snRNP complex subunit)
- Bug22 (Basal body up regulated gene 22)
- cactin (cactin)
- Caper (caper)
- Cbp20 (cap binding protein 20)
- Cdc27 (Cell division cycle 27)
- Cdc2rk (Cdc2-related kinase)
- Cdc5 (Cell division cycle 5)
- CG10418 (uncharacterized protein)
- CG11586 (uncharacterized protein)
- CG11808 (uncharacterized protein)
- CG12343 (uncharacterized protein)
- CG14641 (uncharacterized protein)
- CG15747 (uncharacterized protein)
- CG1677 (uncharacterized protein)
- CG16865 (uncharacterized protein)
- CG17266 (uncharacterized protein)
- CG1965 (uncharacterized protein)
- CG2685 (uncharacterized protein)
- CG2931 (uncharacterized protein)
- CG30122 (uncharacterized protein)
- CG31368 (uncharacterized protein)
- CG31922 (uncharacterized protein)
- CG3198 (uncharacterized protein)
- CG3225 (uncharacterized protein)
- CG3294 (uncharacterized protein)
- CG3335 (uncharacterized protein)
- CG34334 (uncharacterized protein)
- CG4291 (uncharacterized protein)
- CG4849 (uncharacterized protein)
- CG4935 (uncharacterized protein)
- CG5641 (uncharacterized protein)
- CG5808 (uncharacterized protein)
- CG5877 (uncharacterized protein)
- CG6015 (uncharacterized protein)
- CG6066 (uncharacterized protein)
- CG6179 (uncharacterized protein)
- CG6209 (uncharacterized protein)
- CG6610 (uncharacterized protein)
- CG6686 (uncharacterized protein)
- CG7102 (uncharacterized protein)
- CG7483 (uncharacterized protein)
- CG7564 (uncharacterized protein)
- CG7907 (uncharacterized protein)
- CG8079 (uncharacterized protein)
- CG8565 (uncharacterized protein)
- cyp33 (cyclophilin-33)
- Cypl (Cyclophilin-like)
- Dhx15 (DEAH-box helicase 15)
- Dim1 (Dim1)
- Es2 (Es2)
- exu (exuperantia)
- Gem2 (Gemin 2)
- Gem3 (Gemin 3)
- hfp (half pint)
- hoip (hoi-polloi)
- Hsc70-4 (Heat shock protein 70 cognate 4)
- Isha (Insulator su(Hw) mRNA adaptor)
- kin17 (kin17)
- l(2)37Cb (lethal (2) 37Cb)
- lark (lark)
- maca (maca)
- Mettl3 (Methyltransferase like 3)
- Mtr4 (Mtr4 helicase)
- Neos (Neosin)
- noi (noisette)
- nonA (no on or off transient A)
- nonA-l (nonA-like)
- obe (obelus)
- Pabp2 (Pabp2)
- pea (peanuts)
- Pep (Protein on ecdysone puffs)
- Phf5a (PHD finger protein 5a)
- Pnn (Pinin)
- PQBP1 (Poly-glutamine tract binding protein 1)
- Prp16 (pre-mRNA processing factor 16)
- Prp31 (Pre-mRNA processing factor 31)
- Prp38 (pre-mRNA processing factor 38)
- Prp40 (pre-mRNA processing factor 40)
- Prp4k (Pre-mRNA processing factor 4 kinase)
- Prp5 (pre-mRNA processing factor 5)
- Prp6 (pre-mRNA processing factor 6)
- ps (pasilla)
- qkr58E-1 (quaking related 58E-1)
- Rack1 (Receptor of activated protein kinase C 1)
- Rbp1 (RNA-binding protein 1)
- Rbp1-like (Rbp1-like)
- Ref1 (RNA and export factor binding protein 1)
- REG (Proteasome regulator gamma)
- rig (rigor mortis)
- rin (rasputin)
- Rm62 (Rm62)
- RnpS1 (RNA-binding protein S1)
- Rsf1 (Repressor splicing factor 1)
- SC35 (SR family splicing factor SC35)
- SF1 (Splicing factor 1)
- SF2 (Splicing factor 2)
- Sf3a1 (Splicing factor 3a subunit 1)
- Sf3a2 (Splicing factor 3a subunit 2)
- Sf3b1 (Splicing factor 3b subunit 1)
- Sf3b2 (Splicing factor 3b subunit 2)
- Sf3b3 (Splicing factor 3b subunit 3)
- Sf3b5 (Splicing factor 3b subunit 5)
- Sf3b6 (Splicing factor 3b subunit 6)
- sip1 (septin interacting protein 1)
- Slu7 (Slu7)
- sm (smooth)
- SmB (Small ribonucleoprotein particle protein SmB)
- SmD1 (Small ribonucleoprotein particle protein SmD1)
- SmD2 (Small ribonucleoprotein particle protein SmD2)
- SmD3 (Small ribonucleoprotein particle protein SmD3)
- SmE (Small ribonucleoprotein particle protein SmE)
- SmF (Small ribonucleoprotein particle protein SmF)
- Smu1 (Smu1 spliceosomal factor)
- snRNP-U1-70K (small ribonucleoprotein particle U1 subunit 70K)
- snRNP-U1-C (small ribonucleoprotein particle U1 subunit C)
- SNRPG (Small nuclear ribonucleoprotein G)
- Spf30 (Splicing factor 30)
- Spf45 (Spf45)
- Srp54 (Splicing regulatory protein 54)
- SRPK (SR Protein Kinase)
- Srpk79D (Serine-arginine protein kinase at 79D)
- Srrm1 (Serine-arginine repetitive matrix 1)
- Sxl (Sex lethal)
- Syp (Syncrip)
- tra2 (transformer 2)
- U2af38 (U2 small nuclear riboprotein auxiliary factor 38)
- U2af50 (U2 small nuclear riboprotein auxiliary factor 50)
- Veneno (veneno)
- x16 (x16 splicing factor)
- yps (ypsilon schachtel)
- ytr (yantar)
- Zn72D (Zinc-finger protein at 72D)
